Set: PMC2827616__F8
Species: Homo sapiens
Database: Harmonizome dataset PFOCR Pathway Figure Associations 2023
Description: Signaling pathways controlling ENS precursor migration and lamellipodia formation (Pathway Figure Optical Character Recognition, )
Study: PMC2827616
Link: https://pfocr.wikipathways.org/figures/PMC2827616__F8.html
Set type: pathway

Genes (7):
GFRA1, PTEN, GRB2, SHE, CDC42, GDNF, RET
